# Endothelial cell, Skin, Epithelioid soft tissue tumor

Organism: Homo sapiens
Source: CellMarker 2.0
Tissue: Skin
Condition: Epithelioid soft tissue tumor

Marker genes (2):
- PECAM1 (platelet and endothelial cell adhesion molecule 1): reported as CD31; review (PMID 31685962)
- ERG (ETS transcription factor ERG): review (PMID 31685962)

Cell Ontology: CL:0000115
Papers: Cutaneous soft tissue tumors: diagnostically disorienting epithelioid tumors that are not epithelial, and other perplexing mesenchymal lesions. Modern pathology : an official journal of the United States and Canadian Academy 2019 (PMID 31685962)
